Cytotoxic Lymphocyte, Pancreas
Homo sapiens, CellMarker 2.0

Papers: CGAT: Cell Graph ATtention Network for Grading of Pancreatic Disease Histology Images. Frontiers in immunology 2021 (PMID 34671349)
Tissue: Pancreas
Condition: normal

Marker genes (2):
- CD3: experiment (PMID 34671349)
- CD8A (CD8 subunit alpha): reported as CD8; experiment (PMID 34671349)
